intracellular accumulation of glycerol
Candida tropicalis MYA-3404, Gene Ontology annotations

The accumulation of glycerol within a cell, for example by increased glycerol biosynthesis combined with decreased permeability of the cell membrane to glycerol, in response to the detection of a hyperosmotic environment.

Identifier: GO:0006973
Parent terms: is a cellular homeostasis; part of cellular hyperosmotic response
Aspect: biological process
Evidence codes: IEA electronic annotation

Genes annotated directly (1):
- HOG1 (mitogen-activated protein kinase): acts upstream of or within, IEA
